Organism: Mus musculus
Source: Gene Ontology annotations
Aspect: molecular function
Evidence codes: EXP inferred from experiment; IBA biological aspect of ancestor; IDA direct assay; IEA electronic annotation; IMP mutant phenotype; ISO sequence orthology; ISS sequence or structural similarity

Genes annotated directly (2):
- Gclc: enables, IDA PMID:10966520; IMP (occurs in liver) PMID:11118286; IDA (occurs in liver) PMID:12384496; IDA PMID:15288121; 6 more
- Gclm: contributes to, ISO; IEA | enables, ISO; IEA

GO term: glutamate-cysteine ligase activity
Catalysis of the reaction: L-cysteine + L-glutamate + ATP = L-gamma-glutamyl-L-cysteine + ADP + 2 H+ + phosphate.
Identifier: GO:0004357
Parent terms: is a acid-amino acid ligase activity
